Organism: Mus musculus
Source: miEAA, miRTarBase mature

microRNAs (3):
- mmu-miR-17-5p
- mmu-miR-21a-5p
- mmu-miR-29c-3p

microRNA set: Yy1
